PBX2 (Homo sapiens): relations recorded in MSigDB transcription factor motif sets

PBX2 has its expression controlled by CDC5L; HNF1A; LEF1; MAFG; MAZ; SP3; VSX1.